Organism: Homo sapiens
Source: Enrichr library Azimuth Cell Types 2021
Set type: marker genes of a cell type
Resource: https://azimuth.hubmapconsortium.org/

Genes (10):
ADGRG6, ARHGAP10, KLHL14, LRFN5, NDST4, NEGR1, NLGN1, NMU, PIK3CD, SST

Set: SST+ PIK3CD+ Layer 5-6 GABAergic Neuron CL0000617
